Organism: Mus musculus
Source: DoRothEA, low-confidence levels D and E
Confidence scale: A (highest, curated) to E (lowest, predicted from motifs or co-expression)

Confidence E, positive mode of regulation (380):
Zfp689, Mrpl9, Tcof1, Ubiad1, Zfp398, Sart3, Eif3f, Upf1, Araf, Alkbh5, Nabp2, Fam193a, Rbm15b, Med29, Ctbp1, Zscan25, Tusc2, Nelfa, Adck2, D8Ertd738e, Ddx51, Bcl7c, Jmjd8, Ddx19a, Gosr1,
Rtf2, Six5, Kat7, Mrm2, Ints5, Xrcc6, Trim26, Mllt1, Lrrc47, Pop7, Peli3, Brap, Dhps, Dennd1a, Zfp628, Uqcc3, Tmem203, Tab1, Eif4enif1, Tecpr2, Rpap1, Chmp7, Nudcd3, Pcif1, Ctu2,
Smpd4, Sf3b2, Zfp853, Bap1, Dhx8, Pak4, Hmga1b, Lsm2, Ubap2l, Cherp, Rnf25, Ssrp1, L3mbtl2, Napa, Dpf2, Trim8, Clstn1, Tbl3, Smarcb1, Surf6, Xab2, Med27, Dyrk4, Scyl1, Trappc9,
Rab11b, Tollip, Sp2, Raver1, Thap7, Ube2i, Etnk1, Dohh, Lrwd1, Clptm1, Zfp592, Ddx28, Mlf2, R3hcc1, 1110038F14Rik, Usp5, Rae1, Foxk2, Adprs, Zfp865, Polr2c, Sgf29, Zfp282, Tbcc, Zc3h10,
Prcc, Znhit3, Rptor, Ric8a, Pex14, Chchd6, Zdhhc4, Ppp2r1a, Pofut1, Fam50b, Mrpl43, Aamp, Zfp41, Timm29, Ip6k1, Pomgnt2, Rab36, Dcps, A4galt, Hmga1, Zc3h18, Vps51, Pdrg1, Trappc12, Fzr1,
Gtf2f1, Khsrp, Lrrc14, BC005624, Lrfn3, Uck1, Tmem222, Bod1, Eef1d, Srp68, Nosip, Klhl26, Rraga, Commd5, Rad23a, Mfn2, Fkrp, Dnttip1, Cnot3, Alkbh4, Otub1, Comt, Lrpap1, Dnajc30, Znhit2,
Gfer, Ticam1, Trir, Bet1l, Vps11, H1f10, Rexo1, Irf2bp1, Ninj1, Prpf19, Ctnnbl1, Ap2a1, Usp11, Eif3d, Acbd6, Ngdn, Zfp174, Brpf1, Ddx54, Fbxl14, Map1s, Trim28, Wdr24, Psmf1, Kctd5,
Zfp746, Gna11, Map2k7, Rbm42, Sf3b4, Mrpl10, Ints15, Pex16, Arl8a, Supt5, Tbc1d25, Zfp703, Mettl16, Vps72, Prdm4, Bcl7a, Prrc2a, Yju2, Prkcsh, Cactin, Tbcb, Macroh2a2, Ddx49, Wwp2, Slc2a8,
Cnpy3, Cux1, Rnh1, Noc4l, Pars2, Ctdnep1, Mtg2, Zfp687, Ccdc22, Dcakd, Pld3, Prpf31, Med15, Tbc1d10b, Brd3os, Cuedc2, Lonp1, Med16, Rnps1, Csnk1g2, 2510039O18Rik, Mea1, Ccdc97, Dnajc8, Drg2,
Bbs5, 2310022A10Rik, Zfp213, Crtc3, Orc5, Eri3, Supt4a, Zfp319, Stub1, Clta, Tusc1, Usp19, Cabin1, Bckdha, Usp39, Hspbp1, Zbtb45, Taf6, Poldip3, Tsen34, Nrbp1, Mrps18a, Ube2o, Faf1, Ranbp3,
Tada2b, Nelfb, Zdhhc1, Zfp764l1, Zfp446, Thap4, Leng1, Tmem115, Ddx19b, Foxp4, Dhx57, Cdk4, Ambra1, Mark4, Cep89, Snapc2, Zfp764, Gpkow, Gps1, Nsfl1c, Psmd4, Nsun5, Prpf6, Med22, Ccar2,
Nufip1, Dusp12, Cdipt, Nudc, Sdhaf1, Mul1, Rab1b, Zfp362, Mgrn1, Crebbp, Brd1, Rnf185, Dnaaf5, Chst10, Mrpl49, Pwp1, Thap11, Slc25a26, Otud5, Puf60, Ppp2r5d, Trmt5, Rela, Trmt112, Zfp408,
Sf3a2, Prmt2ip, Vma12, Zfp574, Ccdc12, Gpatch3, Nup98, Mrps2, Vac14, Ctdp1, Xrcc1, Mrpl4, Ccdc71, Ccdc124, Dhx30, Tm9sf4, Zfp646, Dcp1b, Grwd1, Wiz, Yipf3, Bag6, Crcp, Tpra1, Ogfod3,
Carm1, Terf2, Ngrn, Polrmt, Zfp428, Mad1l1, Pelp1, AI837181, Slc25a38, Med26, Zfp553, Rnf126, Zcchc17, Hnrnpul1, Tbl2, Ubtf, Sart1, Hnrnpa0, Eif3g, Dnal4, Timm22, Ciz1, Ess2, Sorbs3, Ccdc102a,
Rnf40, Tsr2, Ubxn6, Med9, Sf3a1, 2210016L21Rik, Tmem109, Dtd1, Rcc1l, mt-Atp8, Scaf1, Toe1, Lrrc41, Kbtbd4, Wdr25, Snap47, Zfp653, Dgcr2, Aar2, Ppp1r37, Cd81, Kat5, Abt1, Spata2, Tssc4,
Ubox5, Gsk3a, Nr1h2, Fiz1, Podxl2

Transcription factor: Zfp777 (zinc finger protein 777)
